Organism: Homo sapiens
Source: Harmonizome dataset GWASdb SNP-Disease Associations
Set type: disease
Association: gene-disease associations by manual GWAS curation
Measurement: genetic association by data aggregation from genome-wide association and other genetic association studies

Genes (11):
- KNG1 (kininogen 1)
- HRG (histidine rich glycoprotein)
- ABO (ABO, alpha 1-3-N-acetylgalactosaminyltransferase and alpha 1-3-galactosyltransferase)
- F7 (coagulation factor VII)
- F11 (coagulation factor XI)
- EDEM2 (ER degradation enhancing alpha-mannosidase like protein 2)
- F5 (coagulation factor V)
- AGBL1 (AGBL carboxypeptidase 1)
- TSBP1 (testis expressed basic protein 1)
- CD36 (CD36 molecule (CD36 blood group))
- BCL11A (BCL11 transcription factor A)

Set: coronary thrombosis
Link: http://jjwanglab.org/gwasdb/gwasdb2/gwasdb2/go_trait/DOID:11847
